microRNA set: CUCCCAC
Species: Mus musculus
Database: miEAA, miRBase Seed family mature

microRNAs (1):
- mmu-miR-532-3p
